Organism: Synechococcus elongatus PCC 7942
Source: iModulonDB, dataset elprecise300
Method: independent component analysis of an RNA expression compendium
Expression variance explained: 0.47%

Member genes:
- Synpcc7942_0470
- Synpcc7942_0480
- Synpcc7942_0556
- Synpcc7942_0680
- Synpcc7942_1042
- Synpcc7942_1275
- Synpcc7942_1370
- Synpcc7942_1439
- Synpcc7942_1557
- Synpcc7942_1630
- Synpcc7942_1631
- Synpcc7942_1849
- Synpcc7942_1957
- Synpcc7942_1958

iModulon: SG_10 iModulon
Category: single_gene
